microRNA set: mir-3613
Species: Sus scrofa
Database: miEAA, miRBase Family precursor

microRNAs (1):
ssc-mir-3613
